GO term: G0 to G1 transition
Species: Bos taurus
Database: Gene Ontology annotations
Description: The mitotic cell cycle phase transition whose occurrence commits the cell from the G0 quiescent state to the G1 phase. Under certain conditions, cells exit the cell cycle during G1 and remain in the G0 state as nongrowing, non-dividing (quiescent) cells. Appropriate stimulation of such cells induces them to return to G1 and resume growth and division. The G0 to G1 transition is accompanied by many changes in the program of gene expression.
Identifier: GO:0045023
Parent terms: is a cell cycle process
Aspect: biological process
Evidence codes: IEA electronic annotation

Genes annotated directly (2):
- CDK3 (cyclin dependent kinase 3): involved in, IEA
- CCNC (cyclin C): involved in, IEA
